Organism: Homo sapiens
Source: Harmonizome dataset GO Biological Process Annotations 2023
Set type: biological process
Association: gene-biological process associations from curated gene annotations
Measurement: association by literature curation

Genes (17):
BCL2, CAV1, CEACAM5, CEACAM6, ITGA5, ITGB1, MCL1, NOTCH1, PDK4, PIK3CA, PIK3R3, PTK2, PTRH2, SNAI2, SRC, TLE1, ZNF304

Set: negative regulation of anoikis
Any process that stops, prevents or reduces the frequency, rate or extent of anoikis. (Gene Ontology, GO_2000811)
Link: http://amigo.geneontology.org/amigo/term/GO_2000811
